Organism: Mus musculus
Source: miEAA, miRWalk GO mature

microRNAs (8):
- mmu-miR-149-5p
- mmu-miR-15a-5p
- mmu-miR-17-5p
- mmu-miR-181a-5p
- mmu-miR-301b-3p
- mmu-miR-324-3p
- mmu-miR-425-5p
- mmu-miR-9-5p

microRNA set: GO0017080 sodium channel regulator activity
